# WAY-347609

Organism: Homo sapiens
Source: Probes & Drugs

Targets (5):
- ALDH1A1 (aldehyde dehydrogenase 1 family member A1): biochemical pActivity 4.4
- HTT (huntingtin): biochemical pActivity 4.65
- LMNA (lamin A/C): biochemical pActivity 4.6
- MAPT (microtubule associated protein tau): biochemical pActivity 4.82
- RORC (RAR related orphan receptor C): biochemical pActivity 4.85
